hemorrhagic disease
Mus musculus, Rat Genome Database disease ontology annotations

Spontaneous or near spontaneous bleeding caused by a defect in clotting mechanisms (BLOOD COAGULATION DISORDERS) or another abnormality causing a structural flaw in the blood vessels (HEMOSTATIC DISORDERS).

Identifier: DOID:2213
Synonyms: ABNORMAL BLEEDING; hemorrhagic diatheses; hemorrhagic diathesis; hemorrhagic disorder; hemorrhagic disorders
Parent terms: is a blood coagulation disease
Child terms with annotated genes: alpha-2-plasmin inhibitor deficiency (1); disseminated intravascular coagulation (18); vitamin K deficiency bleeding (1); factor VIII deficiency (22); hemophilia B (3); factor XIII deficiency (3); factor VII deficiency (2); factor V deficiency (5); blood platelet disease (265); factor X deficiency (1); factor XI deficiency (1); factor XII deficiency (1); prothrombin deficiency (6); congenital afibrinogenemia (5); purpura (74); vascular hemostatic disease (269); Hemorrhagic Destruction of the Brain, Subependymal Calcification, and Cataracts (1); Plasminogen Activator Inhibitor-1 Deficiency (1); Wiskott-Aldrich syndrome (5)
Further genes annotated only to more specific terms: 458
Evidence codes: IMP mutant phenotype; ISO sequence orthology

Genes annotated directly (44):
- Actn1 (actinin, alpha 1): ISO from ClinVar PMID:25741868
- Acvrl1 (activin A receptor, type II-like 1): ISO from ClinVar PMID:20501893
- Ap3b1 (adaptor-related protein complex 3, beta 1 subunit): ISO from ClinVar PMID:25741868
- Ap3d1 (adaptor-related protein complex 3, delta 1 subunit): ISO from ClinVar PMID:28492532
- Arpc1b (actin related protein 2/3 complex, subunit 1B): ISO from ClinVar PMID:25741868
- Chd7 (chromodomain helicase DNA binding protein 7): ISO from ClinVar PMID:17684005
- Col1a1 (collagen, type I, alpha 1): ISO from ClinVar PMID:25741868
- Col5a1 (collagen, type V, alpha 1): ISO from ClinVar PMID:25741868
- Etv6 (ets variant 6): ISO from ClinVar PMID:25741868
- F10 (coagulation factor X): ISO from ClinVar PMID:12028042
- F11 (coagulation factor XI): ISO from ClinVar PMID:25741868
- F2 (coagulation factor II): ISO from ClinVar PMID:25741868
- F5 (coagulation factor V): ISO from ClinVar PMID:25741868
- F7 (coagulation factor VII): ISO from CTD PMID:16706976; ISO from ClinVar PMID:25741868
- F8 (coagulation factor VIII): ISO from ClinVar PMID:12871415
- Fga (fibrinogen alpha chain): ISO from ClinVar PMID:28492532
- Fgb (fibrinogen beta chain): ISO from ClinVar PMID:25741868
- Fgg (fibrinogen gamma chain): ISO from ClinVar PMID:20135062
- Gata1 (GATA binding protein 1): ISO from ClinVar PMID:25741868
- Gba1 (glucosylceramidase beta 1): ISO from ClinVar PMID:10079102
- Ggcx (gamma-glutamyl carboxylase): IMP PMID:24520408; ISO from ClinVar PMID:25741868
- Gnas (GNAS complex locus): ISO from CTD PMID:11583302
- Gp1ba (glycoprotein 1b, alpha polypeptide): ISO from ClinVar PMID:25741868
- Gp6 (glycoprotein 6 platelet): ISO from ClinVar PMID:19549989
- Gp9 (glycoprotein 9 platelet): ISO from ClinVar PMID:25741868
- Hps6 (HPS6, biogenesis of lysosomal organelles complex 2 subunit 3): ISO from ClinVar PMID:28492532
- Itga2b (integrin alpha 2b): ISO from ClinVar PMID:11798398
- Itgb3 (integrin beta 3): ISO from ClinVar PMID:16080610
- Lyst (lysosomal trafficking regulator): ISO from ClinVar PMID:11857544
- Mpl (Mpl proto-oncogene, thrombopoietin receptor): ISO from ClinVar PMID:11972523
- Pros1 (protein S (alpha)): ISO from ClinVar PMID:25741868
- Rasgrp2 (RAS, guanyl releasing protein 2): ISO from ClinVar PMID:25741868
- Serpine1 (serine (or cysteine) peptidase inhibitor, clade E, member 1): ISO from ClinVar PMID:25741868
- Serpinf2 (serine (or cysteine) peptidase inhibitor, clade F, member 2): ISO from ClinVar PMID:25741868
- Slc45a2 (solute carrier family 45, member 2): ISO from ClinVar PMID:28492532
- Smarca2 (SWI/SNF related BAF chromatin remodeling complex subunit ATPase 2): ISO from ClinVar PMID:22366787
- Tbxa2r (thromboxane A2 receptor): ISO from CTD PMID:19828703
- Tgfbr2 (transforming growth factor, beta receptor II): ISO from ClinVar PMID:17576681
- Thbd (thrombomodulin): ISO from ClinVar PMID:25049278
- Tspear (thrombospondin type laminin G domain and EAR repeats): ISO from ClinVar PMID:22678063
- Tubb1 (tubulin, beta 1 class VI): ISO from ClinVar PMID:32935436
- Vps33b (vacuolar protein sorting 33B): ISO from ClinVar PMID:28492532
- Vwf (Von Willebrand factor): ISO from ClinVar PMID:25741868
- Was (Wiskott-Aldrich syndrome): ISO from ClinVar PMID:28492532

Genes annotated directly: ISO from ClinVar (16):
Adamts13 F13a1 Gdi1 Gfi1b Hoxa11 Hps1 Hps3 Hrg Mpig6b Nbea Nbeal2 Plat Runx1 Slfn14 Smad4 Tpm4
